symbiont-containing vacuole
Homo sapiens, Gene Ontology annotations

Membrane-bounded vacuole within a host cell in which a symbiont organism resides. The vacuole membrane is derived from both the host and symbiont.

Identifier: GO:0020003
Synonyms: parasitophorous vacuole; SCV
Parent terms: is a cellular anatomical structure
Aspect: cellular component
Evidence codes: EXP inferred from experiment; IEA electronic annotation

Genes annotated directly (1):
- VTN (vitronectin): located in, EXP PMID:29567995; IEA
